Gene set: EDTP
Species: Drosophila melanogaster
Database: FlyEnrichr library KEGG 2019
Set type: genes taking part in a curated pathway

Genes (29):
Pi3K92E, cathD, Rubicon, Atg13, Pka-C1, Atg10, Rab7, gig, Lst8, Atg8b, Atg6, Spt20, Ras85D, Pka-C2, CtsL1, Atg17, Atg5, Atg101, Atg12, Atg16, CG6508, Atg8a, CG5860, Atg7, Atg14,
Pdk1, Atg9, CG5863, Dsp1
